Organism: Homo sapiens
Source: GenCC gene-disease validity submissions

Genes (1):
- KLC4 (kinesin light chain 4): limited (autosomal recessive, PanelApp Australia) PMID:26423925

Disease: early-childhood-onset neurodegeneration with retinitis pigmentosa, sensorineural hearing loss, and demyelinating peripheral neuropathy
Identifier: MONDO:0700288
